Organism: Macaca mulatta
Source: Gene Ontology annotations
Aspect: biological process
Evidence codes: IEA electronic annotation

Genes annotated directly (1):
- OAS3 (2'-5'-oligoadenylate synthetase 3): involved in, IEA

GO term: MDA-5 signaling pathway
The series of molecular signals initiated by the binding of dsRNA from another organism to the cytoplasmic pattern recognition receptor (PRR) MDA-5 (also known as IFIH1). MDA-5 detects RNA synthesized during viral replication or shed by non-viral pathogens, and triggers a signaling pathway to protect the host against infection, for example by inducing the expression of cytokines.
Identifier: GO:0039530
Synonyms: IFIH1 signaling pathway; MDA-5 signalling pathway; melanoma differentiation-associated gene 5 signaling pathway
Parent terms: is a cytoplasmic pattern recognition receptor signaling pathway
